microRNA set: polar body extrusion after meiotic divisions (GO:0040038)
Species: Rattus norvegicus
Database: miEAA, GO Annotations indirect mature

microRNAs (2):
rno-miR-141-3p, rno-miR-133a-5p
